integrin alpha6-beta1 complex
Danio rerio, Gene Ontology annotations

An integrin complex that comprises one alpha6 subunit and one beta1 subunit.

Identifier: GO:0034675
Synonyms: alpha6-beta1 integrin complex; VLA-6 complex
Parent terms: is a integrin complex
Aspect: cellular component
Evidence codes: IBA biological aspect of ancestor

Genes annotated directly (1):
- itga6l (integrin, alpha 6, like): part of, IBA
